RAB5C
Homo sapiens, miEAA, miRTarBase mature

microRNAs (99):
hsa-let-7a-2-3p, hsa-let-7c-3p, hsa-let-7g-3p, hsa-miR-1-3p, hsa-miR-100-5p, hsa-miR-1204, hsa-miR-133a-3p, hsa-miR-133b, hsa-miR-149-5p, hsa-miR-155-5p, hsa-miR-183-3p, hsa-miR-18a-5p, hsa-miR-18b-5p, hsa-miR-190a-3p, hsa-miR-1914-3p, hsa-miR-193b-3p, hsa-miR-206, hsa-miR-208a-3p, hsa-miR-208b-3p, hsa-miR-221-3p, hsa-miR-2278, hsa-miR-23a-5p, hsa-miR-23b-5p, hsa-miR-24-3p, hsa-miR-298,
hsa-miR-29c-5p, hsa-miR-3164, hsa-miR-3170, hsa-miR-342-5p, hsa-miR-363-5p, hsa-miR-3665, hsa-miR-3677-3p, hsa-miR-3680-5p, hsa-miR-377-5p, hsa-miR-4257, hsa-miR-4265, hsa-miR-4282, hsa-miR-4296, hsa-miR-4322, hsa-miR-433-3p, hsa-miR-4432, hsa-miR-4437, hsa-miR-4452, hsa-miR-4468, hsa-miR-4506, hsa-miR-4651, hsa-miR-4664-5p, hsa-miR-4687-3p, hsa-miR-4706, hsa-miR-4735-3p,
hsa-miR-4747-5p, hsa-miR-4773, hsa-miR-4795-5p, hsa-miR-483-3p, hsa-miR-493-5p, hsa-miR-499a-5p, hsa-miR-5002-5p, hsa-miR-5011-5p, hsa-miR-5088-5p, hsa-miR-5194, hsa-miR-5196-5p, hsa-miR-548az-5p, hsa-miR-548t-5p, hsa-miR-5572, hsa-miR-5587-5p, hsa-miR-5681a, hsa-miR-5694, hsa-miR-589-3p, hsa-miR-6077, hsa-miR-608, hsa-miR-6086, hsa-miR-613, hsa-miR-6501-3p, hsa-miR-6515-5p, hsa-miR-656-3p,
hsa-miR-657, hsa-miR-6730-5p, hsa-miR-6737-5p, hsa-miR-6738-5p, hsa-miR-6745, hsa-miR-6747-5p, hsa-miR-6759-5p, hsa-miR-6773-3p, hsa-miR-6796-5p, hsa-miR-6801-5p, hsa-miR-6804-5p, hsa-miR-6812-5p, hsa-miR-6819-5p, hsa-miR-6820-3p, hsa-miR-6825-5p, hsa-miR-6855-5p, hsa-miR-6880-5p, hsa-miR-7106-5p, hsa-miR-766-5p, hsa-miR-7847-3p, hsa-miR-7974, hsa-miR-8087, hsa-miR-892c-5p, hsa-miR-936
